P02758 Ornithine degradation
Homo sapiens, miEAA, miRWalk Pathways mature

microRNAs (9):
- hsa-miR-100-5p
- hsa-miR-151a-3p
- hsa-miR-15a-5p
- hsa-miR-17-5p
- hsa-miR-192-5p
- hsa-miR-193b-3p
- hsa-miR-30b-5p
- hsa-miR-30d-5p
- hsa-miR-324-3p
